Relations of Homo sapiens DLG2 in MSigDB transcription factor motif sets, through Pathway Commons

DLG2 has its expression controlled by ALX1; ATF1; ATP12A; CDC5L; CEBPA; CEBPG; CUX1; ESRRA; FOXA1; FOXO4; HNF1A; IRF1; MAZ; MEF2A; MYOD1; NF1; NFE2L1; PAX2; PAX4; PAX8; PBX1; POU1F1; POU2F1; POU3F1; PPARA.
DLG2 has its expression controlled by REPIN1; RXRB; SOX5; SOX9; SPZ1; SRY; TCF12; TCF3; TFAP4; TP53; TRAF4; UBP1; VSX1; ZEB1.